right ventricular cardiac muscle tissue morphogenesis
Canis lupus familiaris, Gene Ontology annotations

The process in which the anatomical structures of the right cardiac ventricle muscle are generated and organized.

Identifier: GO:0003221
Synonyms: right ventricle myocardium morphogenesis
Parent terms: is a ventricular cardiac muscle tissue morphogenesis; part of cardiac right ventricle morphogenesis
Aspect: biological process
Evidence codes: IEA electronic annotation

Genes annotated directly (1):
- ZFPM2 (zinc finger protein, FOG family member 2): involved in, IEA
